# eukaryotic translation initiation factor 2 complex

Organism: Homo sapiens
Source: Gene Ontology annotations
Aspect: cellular component
Evidence codes: IBA biological aspect of ancestor; IDA direct assay; IEA electronic annotation; IPI physical interaction; TAS traceable author statement

Complex of three heterogeneous polypeptide chains, that form a ternary complex with initiator methionyl-tRNA and GTP. This ternary complex binds to free 40S subunit, which subsequently binds the 5' end of mRNA.

Genes annotated directly (5):
- EIF2A (eukaryotic translation initiation factor 2A): part of, IDA PMID:12133843; IBA
- EIF2S1 (eukaryotic translation initiation factor 2 subunit alpha): part of, IDA PMID:23063529; IPI PMID:23063529; IPI with EIF2S3 PMID:31836389; IBA; 1 more
- EIF2S2 (eukaryotic translation initiation factor 2 subunit beta): part of, IDA PMID:23063529; IPI PMID:23063529; TAS PMID:3044606; IPI with EIF2S1 PMID:31836389; 1 more
- EIF2S3 (eukaryotic translation initiation factor 2 subunit gamma): part of, IDA PMID:23063529; IPI PMID:23063529; IPI with EIF2S1 PMID:31836389; IBA
- EIF2S3B (eukaryotic translation initiation factor 2 subunit gamma B): part of, IBA

Identifier: GO:0005850
Synonyms: eIF-2; eIF2
Parent terms: is a protein-containing complex; part of cytoplasm
